MP_INCREASED_CIRCULATING_INTERLEUKIN_18_LEVEL
Mus musculus, MSigDB 2026.2.Mm, Mammalian Phenotype Ontology

increase in the amount in the blood of a cytokine which enhances the cytotoxic activity of NK cells and cytotoxic T-cells and appears to play a role both as neuroimmunomodulator and in the induction of mucosal immunity

Exact source: MP:0008635

Members (10):
- Atp7b (ATPase, copper transporting, beta polypeptide)
- C1qtnf4 (C1q and tumor necrosis factor related protein 4)
- Casp12 (caspase 12)
- Ctse (cathepsin E)
- Il18bp (interleukin 18 binding protein)
- Il1r1 (interleukin 1 receptor, type I)
- Krt1 (keratin 1)
- Nlrp3 (NLR family, pyrin domain containing 3)
- Prf1 (perforin 1 (pore forming protein))
- Slc33a1 (solute carrier family 33 (acetyl-CoA transporter), member 1)
